# PMC3465532-NIHMS393293-supplement-1.pdf-20-JUN JUN

Organism: Homo sapiens
Source: Enrichr library Rummagene transcription factors
Set type: gene sets mined from supplementary tables of open-access papers
Resource: https://rummagene.com/

Genes (25):
- BIRC2 (baculoviral IAP repeat containing 2)
- CASP7 (caspase 7)
- CASP8 (caspase 8)
- CASP9 (caspase 9)
- CAV1 (caveolin 1)
- CCNB1 (cyclin B1)
- CCND1 (cyclin D1)
- CCNE1 (cyclin E1)
- CDH1 (cadherin 1)
- CHEK1 (checkpoint kinase 1)
- CHEK2 (checkpoint kinase 2)
- CLDN7 (claudin 7)
- COL6A1 (collagen type VI alpha 1 chain)
- DVL3 (dishevelled segment polarity protein 3)
- EEF2 (eukaryotic translation elongation factor 2)
- EEF2K (eukaryotic elongation factor 2 kinase)
- EGFR (epidermal growth factor receptor)
- EIF4E (eukaryotic translation initiation factor 4E)
- ITGA2 (integrin subunit alpha 2)
- KIT (KIT proto-oncogene, receptor tyrosine kinase)
- MET (MET proto-oncogene, receptor tyrosine kinase)
- PARK7 (Parkinsonism associated deglycase)
- PECAM1 (platelet and endothelial cell adhesion molecule 1)
- PTGS2 (prostaglandin-endoperoxide synthase 2)
- RAF1 (Raf-1 proto-oncogene, serine/threonine kinase)

Study: PMC3465532
